# GO0014826 vein smooth muscle contraction

Organism: Homo sapiens
Source: miEAA, miRWalk GO mature

microRNAs (5):
- hsa-miR-1-3p
- hsa-miR-124-3p
- hsa-miR-155-5p
- hsa-miR-199a-5p
- hsa-miR-26b-5p
